# breast disease

Organism: Caenorhabditis elegans
Source: Alliance of Genome Resources disease annotations
Further genes annotated only to more specific terms: 379
Evidence codes: IEA electronic annotation

A disease of anatomical entity that is located in the breast.

Associated genes (62):
- cyd-1 (G1/S-specific cyclin-D): marker via orthology, IEA based on CCND1 (Hsa) | implicated via orthology, IEA based on CCND2 (Hsa), CCND3 (Hsa); IEA based on CCND1 (Hsa)
- nex-3 (Annexin): marker via orthology, IEA based on ANXA1 (Hsa)
- let-418 (Protein let-418): marker via orthology, IEA based on CHD4 (Hsa)
- zmp-6 (Peptidase metallopeptidase domain-containing protein): marker via orthology, IEA based on MMP13 (Hsa)
- pgp-4 (P-GlycoProtein related): implicated via orthology, IEA based on ABCB1 (Hsa)
- sod-5 (Superoxide dismutase): marker via orthology, IEA based on Sod1 (Rno)
- kin-32 (Inactive tyrosine-protein kinase kin-32): marker via orthology, IEA based on PTK2 (Hsa)
- sod-1 (Superoxide dismutase): marker via orthology, IEA based on Sod1 (Rno)
- ver-1 (Protein ver-1): marker via orthology, IEA based on FLT1 (Hsa)
- ced-9 (Apoptosis regulator ced-9): implicated via orthology, IEA based on BCL2L1 (Hsa); IEA based on BCL2 (Hsa) | marker via orthology, IEA based on BCL2 (Hsa)
- ver-3 (Tyrosine-protein kinase receptor ver-3): marker via orthology, IEA based on FLT1 (Hsa)
- pgp-12 (P-GlycoProtein related): implicated via orthology, IEA based on ABCB1 (Hsa)
- rad-50 (DNA repair protein rad-50;Zinc-hook domain-containing protein): implicated via orthology, IEA based on RAD50 (Hsa)
- mdf-1 (uncharacterized protein): implicated via orthology, IEA based on MAD1L1 (Hsa)
- hif-1 (Hypoxia-inducible factor 1;PAS domain-containing protein): marker via orthology, IEA based on HIF1A (Hsa)
- let-60 (Ras protein let-60): implicated via orthology, IEA based on KRAS (Hsa)
- pcn-1 (Proliferating cell nuclear antigen): marker via orthology, IEA based on PCNA (Hsa)
- src-2 (Tyrosine protein-kinase src-2): implicated via orthology, IEA based on SRC (Hsa)
- bir-1 (Chromosomal passenger complex protein bir-1): marker via orthology, IEA based on BIRC5 (Hsa)
- pgp-8 (P-GlycoProtein related): implicated via orthology, IEA based on ABCB1 (Hsa)
- ssu-1 (Sulfotransferase ssu-1): implicated via orthology, IEA based on SULT1A1 (Hsa)
- sta-1 (Signal transducer and activator of transcription 1): marker via orthology, IEA based on STAT5A (Hsa)
- bir-2 (Baculoviral IAP repeat-containing protein bir-2): marker via orthology, IEA based on BIRC5 (Hsa)
- B0205.4 (L-Fucosyltransferase): marker via orthology, IEA based on Fut2 (Rno)
- jmjd-2 (Lysine-specific demethylase 4): implicated via orthology, IEA based on KDM4C (Hsa) | marker via orthology, IEA based on KDM4C (Hsa)
- pgp-2 (ABC-type xenobiotic transporter): implicated via orthology, IEA based on ABCB1 (Hsa)
- top-2 (DNA topoisomerase 2 top-2): implicated via orthology, IEA based on TOP2A (Hsa)
- zmp-5 (Peptidase metallopeptidase domain-containing protein): marker via orthology, IEA based on MMP2 (Hsa); IEA based on MMP13 (Hsa), MMP2 (Hsa)
- pgp-7 (P-GlycoProtein related): implicated via orthology, IEA based on ABCB1 (Hsa)
- gst-23 (Glutathione S-transferase): implicated via orthology, IEA based on GSTM1 (Hsa)
- akt-1 (Serine/threonine-protein kinase akt-1): implicated via orthology, IEA based on AKT1 (Hsa) | marker via orthology, IEA based on AKT1 (Hsa)
- pak-1 (Serine/threonine-protein kinase pak-1): implicated via orthology, IEA based on PAK2 (Hsa)
- pkc-2 (Protein kinase C;Protein kinase C-like 2): marker via orthology, IEA based on PRKCA (Hsa)
- ced-2 (Cell death abnormality protein 2;SH3 domain-containing protein): marker via orthology, IEA based on CRKL (Hsa)
- cki-2 (Cyclin-dependent kinase inhibitor domain-containing protein): implicated via orthology, IEA based on CDKN1A (Hsa) | marker via orthology, IEA based on CDKN1A (Hsa)
- pgp-14 (P-glycoprotein 14): implicated via orthology, IEA based on ABCB1 (Hsa)
- mel-32 (Serine hydroxymethyltransferase): implicated via orthology, IEA based on SHMT1 (Hsa)
- timp-1 (NTR domain-containing protein): marker via orthology, IEA based on TIMP2 (Hsa)
- mkk-4 (MAP kinase kinase mkk-4): implicated via orthology, IEA based on MAP2K4 (Hsa)
- hmp-2 (Armadillo/beta-catenin-like repeat protein;Beta-catenin-like protein hmp-2): marker via orthology, IEA based on CTNNB1 (Hsa), JUP (Hsa); IEA based on JUP (Hsa); IEA based on CTNNB1 (Hsa) | implicated via orthology, IEA based on JUP (Hsa)
- pgp-5 (P-GlycoProtein related): implicated via orthology, IEA based on ABCB1 (Hsa)
- K03B8.6 (uncharacterized protein): marker via orthology, IEA based on MMP9 (Hsa) | implicated via orthology, IEA based on MMP9 (Hsa)
- chd-3 (Chromodomain-helicase-DNA-binding protein 3 homolog): marker via orthology, IEA based on CHD4 (Hsa)
- sod-3 (Superoxide dismutase): implicated via orthology, IEA based on SOD2 (Hsa)
- sod-2 (Superoxide dismutase): implicated via orthology, IEA based on SOD2 (Hsa)
- pgp-1 (Multidrug resistance protein pgp-1): implicated via orthology, IEA based on ABCB1 (Hsa)
- F59F5.3 (Protein kinase domain-containing protein): marker via orthology, IEA based on KIT (Hsa)
- ver-4 (Tyrosine-protein kinase receptor ver-4): marker via orthology, IEA based on FLT1 (Hsa)
- pgp-9 (P-GlycoProtein related): implicated via orthology, IEA based on ABCB1 (Hsa)
- src-1 (Tyrosine protein-kinase src-1): implicated via orthology, IEA based on SRC (Hsa)
- cri-2 (Putative metalloproteinase inhibitor tag-225): marker via orthology, IEA based on TIMP2 (Hsa) | implicated via orthology, IEA based on TIMP4 (Hsa)
- pgp-6 (P-GlycoProtein related): implicated via orthology, IEA based on ABCB1 (Hsa)
- akt-2 (Serine/threonine-protein kinase akt-2): implicated via orthology, IEA based on AKT1 (Hsa) | marker via orthology, IEA based on AKT1 (Hsa)
- xpd-1 (General transcription and DNA repair factor IIH helicase subunit XPD): implicated via orthology, IEA based on ERCC2 (Hsa)
- ced-3 (Cell death protein 3 subunit p17): marker via orthology, IEA based on CASP6 (Hsa)
- gst-10 (Glutathione S-transferase P 10;glutathione transferase): implicated via orthology, IEA based on GSTM1 (Hsa)
- sek-6 (mitogen-activated protein kinase kinase): implicated via orthology, IEA based on MAP2K4 (Hsa)
- pgp-3 (Multidrug resistance protein pgp-3): implicated via orthology, IEA based on ABCB1 (Hsa)
- hmp-1 (Alpha-catenin-like protein hmp-1;Vinculin): marker via orthology, IEA based on CTNNA1 (Hsa)
- trt-1 (Telomerase reverse transcriptase): marker via orthology, IEA based on TERT (Hsa) | implicated via orthology, IEA based on TERT (Hsa)
- let-23 (Receptor tyrosine-protein kinase let-23;receptor protein-tyrosine kinase): implicated via orthology, IEA based on ERBB2 (Hsa); IEA based on ERBB3 (Hsa), ERBB4 (Hsa); IEA based on ERBB4 (Hsa) | marker via orthology, IEA based on ERBB2 (Hsa), ERBB3 (Hsa), ERBB4 (Hsa); IEA based on ERBB2 (Hsa)
- rbr-2 (Lysine-specific demethylase rbr-2): marker via orthology, IEA based on KDM5B (Hsa)

Identifier: DOID:3463
Synonyms: breast diseases; endocrine breast disease; endocrine breast diseases
Parent terms: is a skin disease
Child terms with annotated genes: ulnar-mammary syndrome (1); mastitis (1); gynecomastia (10); Amastia (1); Breast Neoplasms (423)
